positive regulation of protein catabolic process (GO:0045732)
Danio rerio, FishEnrichr library GO Biological Process GeneRIF Predicted zscore

Set type: genes predicted for the term from their co-expression with genes already linked to it

Genes (126):
cdk2, smarca4a, bmp15, uhrf1, cad, sox19b, cdt1, dtl, brca2, ccnb2, cdk9, jmjd6, cdh1, hdac1, ryk, unga, aspm, ssrp1a, dvl2, ccnb1, her5, wnt8a, micall2a, irag2, wee1,
tbp, epcam, epb41l5, anln, caprin2, dnd1, ahctf1, ddx39ab, acvr1l, racgap1, nolc1, esco2, llgl1, mylipa, akap12b, snai1a, sox11b, sall4, ctsba, hmmr, nanog, vangl2, gna13b, tor1, pou5f3,
elavl2, mkks, ncapd2, elavl1a, plrg1, ctnnb2, spns1, rad21a, avd, tbx16, axin1, dnmt1, nsmaf, foxh1, tnpo2a, micall2b, tmprss4a, ror2, rarab, ambra1b, med24, ttk, ruvbl2, prpf8, ctcf,
ca15b, urb2, rac1a, nusap1, piwil2, eomesa, tdgf1, sass6, lnx2b, chd7, buc, ncaph, bmb, ctnna1, pak4, znf574, rbpja, top2a, ezh2, asz1, llgl2, ccne1, gdf3, hcfc1a, fbl,
adar, slc16a3b, kif11, gdf9, snu13b, nucleolin, cnp, chd8, ninl, aurka, prmt6, gspt1l, tjp3, fgfr1a, cyp11a1.1, pip5k1aa, vgll4l, desi2, lmo7b, cnot8, mid1ip1l, ippk, cdc25b, plk1, smad5,
slc25a25a
